Disease: Organic writer's cramp
Species: Homo sapiens
Database: DisGeNET, all sources
UMLS: C0154676
Class: Disease or Syndrome

Score 0.1 to 0.3 (1):
TOR1A

Score below 0.1, mostly text-mined (8):
SGCE, CLCN1, DRD2, DYT7, SLC2A1, PRKRA, ARSG, ANKK1
